Organism: Homo sapiens
Source: Enrichr library BioPlanet 2019
Set type: genes taking part in a curated pathway
Resource: https://tripod.nih.gov/bioplanet/

Genes (13):
SLC17A1, SLC17A5, SLC17A6, SLC17A7, SLC17A8, SLC22A11, SLC22A12, SLC22A6, SLC22A7, SLC22A8, SLC25A10, SLC5A5, SLC5A8

Set: Organic anion transporters
